Relations of Homo sapiens RAB21 in curated interaction databases, through Pathway Commons

RAB21 interacts with ABHD14B (BioGRID) [PMID 35831314]; ANKRD27 (BioGRID) [PMID 33961781]; ANLN (BioGRID) [PMID 31586073, 33961781]; APPL1 (IntAct/BioGRID) [PMID 17581628]; ARF1 (BioGRID) [PMID 35844135]; ATG9A (BioGRID) [PMID 34369648]; ATXN3 (BioGRID) [PMID 29111377]; BAP1 (BioGRID) [PMID 35446349]; CAMK2A (BioGRID) [PMID 33961781]; CANX (BioGRID) [PMID 35271311]; CCR1 (BioGRID) [PMID 33961781]; CDC34 (BioGRID) [PMID 29564676]; CFTR (IntAct) [PMID 36012204]; CHM (BioGRID) [PMID 33961781]; CHML (BioGRID) [PMID 33961781]; CHMP4B (BioGRID) [PMID 31586073]; CLEC16A (BioGRID) [PMID 36538041]; CLEC4E (BioGRID) [PMID 34709727]; CLPP (BioGRID) [PMID 32628020]; CUL7 (BioGRID) [PMID 24711643]; CYB5R3 (BioGRID) [PMID 31536960]; DDOST (BioGRID) [PMID 35271311]; DDR1 (IntAct/BioGRID) [PMID 35384245]; DDR2 (IntAct/BioGRID) [PMID 35384245]; DDX21 (BioGRID) [PMID 35271311].
RAB21 interacts with DPAGT1 (IntAct/BioGRID) [PMID 28514442]; DYNLRB1 (BioGRID) [PMID 28718761]; ELAVL1 (BioGRID) [PMID 19322201]; ENG (IntAct/BioGRID) [PMID 31540324]; EPB41L4B (BioGRID) [PMID 33961781]; EPHB6 (IntAct/BioGRID) [PMID 35384245]; EZH2 (BioGRID) [PMID 36517590]; FANCE (IntAct/BioGRID) [PMID 28514442, 33961781]; FGFR3 (IntAct/BioGRID) [PMID 35384245]; FLT1 (IntAct/BioGRID) [PMID 35384245]; FLT4 (IntAct/BioGRID) [PMID 35384245]; FUCA2 (IntAct/BioGRID) [PMID 28514442]; GBA1 (IntAct/BioGRID) [PMID 27173435]; GDI1 (IntAct/BioGRID) [PMID 28514442, 33961781, 35271311]; GDI2 (BioGRID) [PMID 33961781, 35271311]; HCCS (IntAct/BioGRID) [PMID 27173435]; HDLBP (BioGRID) [PMID 36244648]; HLA-B (IntAct) [PMID 17353931]; HNRNPF (BioGRID) [PMID 22939629]; HOOK1 (BioGRID) [PMID 28718761]; HOOK3 (BioGRID) [PMID 28718761]; HRAS (IntAct/BioGRID) [PMID 30194290]; IGF1R (IntAct/BioGRID) [PMID 35384245]; IKBKE (IntAct) [PMID 17353931]; IL1R2 (BioGRID) [PMID 33961781].
RAB21 interacts with INS (BioGRID) [PMID 32457219]; ITGB1 (IntAct) [PMID 16754960]; KBTBD4 (BioGRID) [PMID 33417871]; KRAS (IntAct/BioGRID) [PMID 30194290]; LAMP1 (BioGRID) [PMID 35271311]; LAMTOR3 (BioGRID) [PMID 22939629]; LDHA (BioGRID) [PMID 35271311]; LGALS9 (BioGRID) [PMID 31995728]; LPAR2 (BioGRID) [PMID 33961781]; LRRK2 (IntAct/BioGRID) [PMID 31046837]; MACF1 (IntAct) [PMID 22705394]; MAPT (IntAct) [PMID 35063084]; MCC (IntAct) [PMID 17353931]; MCM2 (BioGRID) [PMID 25963833]; MYLK4 (BioGRID) [PMID 33961781]; NCAPD3 (IntAct) [PMID 29028794]; NPM1 (BioGRID) [PMID 34079125]; NR2C2 (BioGRID) [PMID 30463901]; NR3C1 (BioGRID) [PMID 31182584]; NRAS (IntAct/BioGRID) [PMID 30194290]; P2RX1 (IntAct/BioGRID) [PMID 28514442]; PLEKHA4 (BioGRID) [PMID 31091453]; PRKN (BioGRID) [PMID 35256949, 35509820]; PSMD14 (BioGRID) [PMID 30745168]; RAB11A (BioGRID) [PMID 35271311].
RAB21 interacts with RAB1A (BioGRID) [PMID 35271311]; RAB2B (IntAct/BioGRID) [PMID 28514442]; RABEP1 (BioGRID) [PMID 33961781]; RABGEF1 (IntAct/DIP/BioGRID) [PMID 17450153, 28514442, 33961781]; RAF1 (BioGRID) [PMID 36244648]; RARA (BioGRID) [PMID 34079125]; RNF4 (BioGRID) [PMID 29180619]; RTN4 (BioGRID) [PMID 35271311]; RUSF1 (IntAct/BioGRID) [PMID 28514442]; SCAMP1 (BioGRID) [PMID 35271311]; SCAMP2 (BioGRID) [PMID 35271311]; SDHA (IntAct/BioGRID) [PMID 29128334]; SEC61B (BioGRID) [PMID 35271311]; SERINC2 (BioGRID) [PMID 33961781]; SLC22A16 (IntAct/BioGRID) [PMID 28514442, 33961781]; SOD1 (IntAct/BioGRID) [PMID 29128334]; SQSTM1 (BioGRID) [PMID 33545068]; SYT6 (BioGRID) [PMID 33961781]; TBC1D32 (BioGRID) [PMID 32060556]; TGOLN2 (IntAct/BioGRID) [PMID 29568061, 35696571]; TIPARP (BioGRID) [PMID 35439318]; TMEM192 (BioGRID) [PMID 33545068]; TMPRSS2 (BioGRID) [PMID 34709727]; TRIM25 (BioGRID) [PMID 29117863]; TRIM28 (BioGRID) [PMID 29955894].
RAB21 interacts with TRIM67 (BioGRID) [PMID 36215168]; TUBA1A (IntAct/BioGRID) [PMID 29568061]; VAC14 (IntAct/BioGRID) [PMID 28514442]; VDAC3 (BioGRID) [PMID 31536960]; VIPR2 (IntAct/BioGRID) [PMID 28514442]; VIRMA (BioGRID) [PMID 29507755]; VPS33B (BioGRID) [PMID 29778605]; VSIG2 (IntAct/BioGRID) [PMID 26186194, 28514442]; WDR5 (BioGRID) [PMID 33022573]; YWHAH (IntAct/BioGRID) [PMID 36931259]; ZRANB1 (BioGRID) [PMID 35944360].